Organism: Gallus gallus
Source: Gene Ontology annotations
Aspect: molecular function
Evidence codes: IBA biological aspect of ancestor; IEA electronic annotation; ISS sequence or structural similarity

Genes annotated directly (3):
- COMTD1 (catechol-O-methyltransferase domain containing 1): enables, IBA
- N6AMT1: enables, IBA
- PRMT7: enables, IEA; ISS

Genes annotated directly: enables, IEA (28):
A0A8V0XW22, ALKBH8, CARNMT1, CCDC170, COQ5, DEK, EEF1AKMT1, HEMK1, LCMT1, LOC424014, LOC431092, METTL13, METTL14, METTL2B, METTL4, METTL5, METTL7A, METTL8, NDUFAF5, NOP2, NSUN3, NSUN4, PEMT, PNMT, PRMT1,
SETD3, TRMT11, TRMT9B

Shown not to apply (1):
- PCMTD1 (protein-L-isoaspartate (D-aspartate) O-methyltransferase domain containing 1)

Further genes annotated to more specific terms (111):
FBXO11, HNMT, METTL11B, METTL10, SMYD4, WHSC1, METTL25B, TRMT2A, PCMTD1, TRMT10B, SMYD1, LOC771456, PRMT5, ATPSCKMT, AS3MT, DNMT3A, TP53BP1, METTL22, KMT2C, TRMT10C, NSD1, METTL21C, SETD6, ASH1L, METTL9,
TRMT10A, SETD5, NDUFAF7, DPH5, FTSJ3, FTSJ1, PRDM16, SETBP1, ICMT, COQ3, METTL3, ZCCHC4, GAMT, THUMPD3, NSUN2, VCPKMT, TRMT61A, MRM2, FAM173A, PRMT9, KMT5B, TFB1M, PCIF1, PRMT3, PRDM6,
CAMKMT, SETD4, NSUN5, METTL18, TRMT2B, JARID2, METTL15, DIMT1, SMYD5, RNMT, ASMT, EMG1, COMT, KMT5A, SMYD2, WBSCR22, WHSC1L1, TARBP1, EZH2, METTL16, METTL6, ETFBKMT, PCMT1, SUV39H2, DNMT3B,
METTL23, GNMT, HPD, SETD2, TRMT61B, NTMT1, TGS1, EHMT1, SETDB1, SETD7, TRMT13, EZH1, SETDB2, LRTOMT, KMT2A, MRM1, MECOM, PRDM8, FDXACB1, TRDMT1, KMT2D, DNMT1, PRDM2, TFB2M, SETD1A,
TRMT1L, DOT1L, TRMT5, LOC107050768, SMYD3, MRM3, EEF2KMT, METTL21A, THUMPD2, SPOUT1, PCMT1L

GO term: S-adenosylmethionine-dependent methyltransferase activity
Catalysis of the transfer of a methyl group from S-adenosyl-L-methionine to a substrate.
Identifier: GO:0008757
Synonyms: S-adenosyl methionine-dependent methyltransferase activity; SAM-dependent methyltransferase activity
Parent terms: is a methyltransferase activity
Child terms with annotated genes: phosphatidyl-N-methylethanolamine N-methyltransferase activity (1); DNA (cytosine-5-)-methyltransferase activity (3); diphthine synthase activity (1); phenylethanolamine N-methyltransferase activity (1); phosphatidylethanolamine N-methyltransferase activity (1); protein C-terminal S-isoprenylcysteine carboxyl O-methyltransferase activity (1); protein-L-isoaspartate (D-aspartate) O-methyltransferase activity (3); thiopurine S-methyltransferase activity (1); mRNA methyltransferase activity (11); rRNA methyltransferase activity (20); site-specific DNA-methyltransferase (adenine-specific) activity (2); polyprenyldihydroxybenzoate methyltransferase activity (1); catechol O-methyltransferase activity (2); arginine N-methyltransferase activity (8); lysine N-methyltransferase activity (50); tRNA (guanine) methyltransferase activity (10); tRNA (adenine) methyltransferase activity (4); tRNA (cytidine) methyltransferase activity (8); acetylserotonin O-methyltransferase activity (1); glycine N-methyltransferase activity (1); protein-L-histidine N-tele-methyltransferase activity (2); protein C-terminal leucine carboxyl O-methyltransferase activity (1); thiol S-methyltransferase activity (1); tRNA (uracil(54)-C5)-methyltransferase activity, S-adenosyl methionine-dependent (2); guanidinoacetate N-methyltransferase activity (1); carnosine N-methyltransferase activity (2); arsenite methyltransferase activity (2); protein-glutamine N-methyltransferase activity (2); histamine N-methyltransferase activity (1); 3-demethylubiquinol 3-O-methyltransferase activity (1); RNA cap trimethylguanosine synthase activity (1); N-terminal protein N-methyltransferase activity (2); protein-cysteine methyltransferase activity (2); protein-L-histidine N-pros-methyltransferase activity (2); 3-demethylubiquinone 3-O-methyltransferase activity (1); diphthine methyl ester synthase activity (1)
